Gene list: Mast Cell Lung Human
Species: Homo sapiens
Database: Enrichr library CellMarker 2024
Set type: marker genes of a cell type
Resource: http://bio-bigdata.hrbmu.edu.cn/CellMarker/

Genes (31):
ACE, ALCAM, ALOX5, BST2, BTN3A2, CD164, CD34, CD36, CD74, CEACAM5, CEACAM6, CLEC12A, CLU, CPA3, CSF1R, CSF2RB, FCER1A, FCER1G, FZD4, GATA2, IL9R, ITGA1, KIT, LTC4S, LY75,
MS4A2, NECTIN1, PTPRJ, SUSD2, TNFRSF14, TPSAB1
